Set: vav2
Organism: Homo sapiens
Source: Harmonizome dataset GeneRIF Biological Term Annotations
Set type: biological term
Association: gene-biological term associations from literature-supported statements describing functions of genes
Measurement: association by literature curation
vav 2 guanine nucleotide exchange factor. VAV2 is the second member of the VAV guanine nucleotide exchange factor family of oncogenes. Unlike VAV1, which is expressed exclusively in hematopoietic cells, VAV2 transcripts were found in most tissues. Alternatively spliced transcript variants encoding different isoforms have been found for this gene. [provided by RefSeq, Aug 2008] (NCBI Entrez Gene Database, 7410)

Genes (14):
- ARAP3 (ArfGAP with RhoGAP domain, ankyrin repeat and PH domain 3)
- EGFR (epidermal growth factor receptor)
- ERBB2 (erb-b2 receptor tyrosine kinase 2)
- MIR195 (microRNA 195)
- NTF4 (neurotrophin 4)
- PAK1 (p21 (RAC1) activated kinase 1)
- PREX1 (phosphatidylinositol-3,4,5-trisphosphate dependent Rac exchange factor 1)
- PREX2 (phosphatidylinositol-3,4,5-trisphosphate dependent Rac exchange factor 2)
- PRLR (prolactin receptor)
- RAC1 (Rac family small GTPase 1)
- TIAM1 (TIAM Rac1 associated GEF 1)
- VAV2 (vav guanine nucleotide exchange factor 2)
- VAV3 (vav guanine nucleotide exchange factor 3)
- VEGFA (vascular endothelial growth factor A)
